Disease: Li-Takada-Miyake syndrome
Species: Xenopus laevis
Database: Alliance of Genome Resources disease annotations
Description: An autosomal recessive intellectual developmental disorder characterized by prenatal-onset growth impairment, developmental delay, mild intellectual disability, speech impairment, progressive and disproportionate microcephaly or small head, facial asymmetry, congenital heart anomaly, and brain structure abnormalities that has material basis in homozygous mutation in the GON4L gene on chromosome 1q22.
Identifier: DOID:0070801
Synonyms: GON4L-related disorder; LTMS
Parent terms: is a autosomal recessive intellectual developmental disorder; is a microcephaly; is a congenital heart disease; is a language disorder
Evidence codes: IEA electronic annotation

Associated genes (2):
- gon4l.L (gon-4-like L homeolog): implicated via orthology, IEA based on GON4L (Hsa)
- gon4l.S (gon-4-like S homeolog): implicated via orthology, IEA based on GON4L (Hsa)
